Organism: Xenopus tropicalis
Source: Gene Ontology annotations
Aspect: biological process
Evidence codes: IBA biological aspect of ancestor

Genes annotated directly (1):
- myo9b (myosin IXB): involved in, IBA

GO term: lamellipodium morphogenesis
A process that is carried out at the cellular level and in which the structure of a lamellipodium is organized.
Identifier: GO:0072673
Parent terms: is a lamellipodium organization; is a plasma membrane bounded cell projection morphogenesis
